Gene list: GLAUCOMA (HIGH INTRAOCULAR PRESSURE)
Species: Homo sapiens
Database: Enrichr library GWAS Catalog 2025
Set type: genes mapped to variants associated with a trait
Resource: https://www.ebi.ac.uk/gwas

Genes (11):
ABCA1, AFAP1, ANGPT1, ARHGEF12, FOXC1, GAS7, GMDS, LMX1B, ME3, PMM2, TMCO1
